Organism: Gallus gallus
Source: Gene Ontology annotations
Aspect: molecular function
Evidence codes: IBA biological aspect of ancestor; IEA electronic annotation; IPI physical interaction

Genes annotated directly (4):
- CHRD (chordin): enables, IBA; IEA
- GREM1 (gremlin 1, DAN family BMP antagonist): enables, IBA; IEA
- SOSTDC1 (sclerostin domain containing 1): enables, IBA; IEA
- TSKU (tsukushi, small leucine rich proteoglycan): enables, IPI with BMP7 PMID:16943268; IPI with UniProtKB:Q90752 PMID:16943268

Genes annotated directly: enables, IEA (8):
- BMPR1A (bone morphogenetic protein receptor type 1A)
- GDF5 (growth differentiation factor 5)
- BMPR1B (bone morphogenetic protein receptor type 1B)
- BMPR2 (bone morphogenetic protein receptor type 2)
- CER1 (cerberus 1, DAN family BMP antagonist)
- TCAP (titin-cap)
- LOC101751669 (hemojuvelin-like)
- SCUBE3 (signal peptide, CUB domain and EGF like domain containing 3)

Genes annotated directly: enables, IBA (4):
- CHRDL1 (chordin like 1)
- CHRDL2 (chordin like 2)
- NBL1 (neuroblastoma 1, DAN family BMP antagonist)
- SOST (sclerostin)

GO term: BMP binding
Binding to a member of the bone morphogenetic protein (BMP) family.
Identifier: GO:0036122
Synonyms: bone morphogenetic protein binding
Parent terms: is a cytokine binding
